Organism: Homo sapiens
Source: Harmonizome dataset Klijn et al., Nat. Biotechnol., 2015 Cell Line Gene Expression Profiles
Set type: cell line
Association: gene-cell line associations by differential expression of gene across cell lines
Measurement: gene expression by RNA-seq

High expression (967):
ZNF432 LOC100506990 CRADD SCG5 ERCC2 WNT5B ADAMTS6 SMG6 MIR637 SPHK1 KLC3 ZNF841 ZFP30 DRAP1 NBPF14 ZNF45 UBE2N DAPK3 ZNF286B KIF4B DRP2 PSMD9 SHBG FOXO3B NBPF11
FHAD1 TAF13 ZNF559-ZNF177 ELK3 MIR324 UHRF1 CKAP2L TAX1BP3 KIF7 ZNF177 FRMD6 NEXN-AS1 ZNF426 CENPI ANKFY1 PRPF38B PSRC1 SNORA67 C2CD2 POGLUT3 NBPF12 LOC100130331 NDUFA12 ZNF283 CDCA4
ZNF699 JUN COL27A1 ARL10 MIR22HG LPP MIS12 MIR3661 NCOR2 DDX54 PLD2 GPAM ZNF286A ITGAE DERL2 CLMP ZNF221 ADAM19 SNORD12 NBPF8 NCBP3 DBN1 ARR3 CRK SCFD2
TEX28 KBTBD3 LOC100128105 P2RX5-TAX1BP3 MIR4690 CFAP58 ST7L DPH1 LRIG2 GPR135 PIMREG SNORA70 MAP7D1 BRIP1 UBE2S LINC02693 GPR68 DDX10 GNB3 DLG4 DVL2 DCLRE1B FGGY STEAP3 HNRNPA1P10
MAEA ARHGEF40 NABP1 COL1A1 VESTAR ARHGEF10 RIC8A ZNF559 CEP164 GNAT2 PHF23 FZR1 DEPDC1 COL6A2 IFFO1 GTF2H2C NEXN ASB1 TGFB1I1 PDCL3 SERPINH1 SNHG28 LILRB3 SNX12 ZNF616
WDR1 NEURL4 RPL23AP53 RPLP0P2 EXT1 MRPL42 EBF4 MAP7D3 KMT5A FAM53A BDNF-AS SNORD55 STC2 DENR SNORD63 TRIM78P KIF11 ENTPD7 SNORD56 ZNF607 USP35 SNORD37 CCDC80 DHX37 CPT1C
RND3 ZNF527 PCDHB9 ARMH4 PUS7L MIR1292 EIF5AL1 KCTD21-AS1 PLCG1 ATE1OSP SACS SGSM2 ZNF596 GBE1 DHFR SNORD45C HELLS CTBP1-DT ALKBH8 BDNF LIMS1 ABHD17A KIAA1549L MSANTD2 CTSK
QRICH2 ZNF300 FIP1L1 C17orf100 SGTB ACTR3 EVI5L OSBPL6 ITPRIP SMYD4 LTBP1 PGAM1 ARL6IP4 C11orf68 ZNF335 WDR77 STRIP1 RPTOR LOC100128416 ARMCX3-AS1 ZBTB21 TEF GCNT7 FDX2 EFEMP2
LMNB2 CFAP184 NDUFS4 MIR22 MIRLET7BHG MIR3618 SNORA57 PLEKHA3 ZFTA HDGFL2 WDR47 DHRS2 CDK17 ZHX3 ABCA11P SNORD43 BACE1-AS SPOCD1 MIR1181 GLT8D2 MED13L LOC100288123 MICAL2 COPB1 SCNN1D
LIAT1 LOC100506639 FMNL3 NAT9 SLC25A11 COA7 MIER2 PITX1 TPM4 MTMR9 MRPL37 CCDC62 MMP19 GPX8 KIF4A CIDECP1 BIRC2 KLF7 AP4B1-AS1 TIMM22 MIR4745 RBM7 KIF1C TRIM5 DHRS4
CIRBP P3H3 SMG9 MB21D2 SYDE1 SNORA13 SNORD17 DOCK10 MAP3K3 TUBB6 APPL2 TMEM237 ACSL4 MIR3655 SNORD12C CACTIN-AS1 ARMCX5-GPRASP2 CORO1C TRIM44 ZNF180 SLC16A1-AS1 NRAS TMPO-AS1 FTCD STK25
MYO9B PCGF3 LOC100128908 CSNK2A3 COPS8 GPRASP2 RFLNB PSTK HECW2 CLN8 TRIO GPR176 NOC3L CNN2 SPACA6 MOV10 MTCL2 BCAS2 KIF18A CCDC90B SNORD57 SNORD48 AP5S1 SNORA23 MEIS2
ARMH3 TBX1 TSPAN5 WDFY2 SEPTIN8 SNORA3A MORF4L2-AS1 SSBP3 COL6A1 SLIT2 PANK4 SNORA3B STARD4-AS1 SNORA16A LOC100287837 WDR4 DPP9 ANKRD13C TRAF3 SH3GL1 AP4B1 SMAD5-AS1 FDXACB1 PRO0611 PRR11
RILPL1 TMEM167B PGM2 FOSL1 IFT46 UBA6 BCS1L DOCK1 SAMD4A SLC12A8 CFAP73 CCDC18 ZNF850 ZNF664-FAM101A DDX20 TRIP10 CSDE1 NREP CTTNBP2NL CCDC15 ARMCX6 VEPH1 FAABTP CEP250 EIF5A
FLACC1 AMIGO3 SPRED3 CUL5 HARS1 RBBP9 RRAS2 VANGL1 ATXN7L2 FRMD4A PKNOX1 NEK10 SPATA1 PLAUR AOX1 SPACDR HIVEP3 SNAPC1 OVCA2 NOTCH2 STXBP5-AS1 SNORD49A LOC100507437 MAP4K5 ILK
SNORA64 SNORA26 TAF1L SNORA1 SNORD6 NAGK USP46 CC2D1B L3HYPDH TANC1 ATF7IP DOHH ARHGAP24 GLOD4 C10orf88 GUSBP4 PABIR3 HIC1 VPS37D ZNRD2 SATB2 RABGGTB TECPR2 WASHC2C HSP90AA4P
MYLK2 ATP5PB ALX3 RNF4 GPATCH2L ATP2B1-AS1 LRRC40 DPP9-AS1 MAVS MAN1A2 MAD1L1 RPL10 GLRX3 SLC7A5P2 LOC155060 MUS81 TLCD3A EIF4E2 LRRC17 LSM11 PDLIM7 ETS1 LHB MAP3K7CL POTEJ
SCARNA22 GNAI3 H2AX SNORD22 DNAJB4 PDGFC MOB1B RNF214 UVSSA ARL6IP6 TPM2 SLC12A5 SNORD30 PTPRN GYS1 ACTN1 NIFK SNORD28 P4HA2 AFG2A PLIN3 MIR4657 CACTIN ZSWIM7 PCED1A
WARS2 POLR3F PITPNM2 LOC100652925 ARCN1 FGF2 CWC27 CLSPN TTC3P1 IKBIP WASHC2A MIR3652 ZNF827 LOC100506596 TRMT1 SNORD5 SIN3B P3H1 CCN1 PRICKLE2 ZC3H7B CTNS SNORA51 AMPD2 PHTF1
MARCHF3 RHOC VPS13B CHEK1 CAMTA2 LOC407835 ZNF833P PFN1 MRM3 SNX5 TCEANC2 SEC22B TMC2 PRKCA LOC100507053 DHX29 ALG9 PIN4 DDX6 DCHS1 ERCC8 ZNF780B UBE2C SNORD74 LINC01465
DENND5A KLHL21 ADCY4 KCTD10 MTX3 KATNBL1 MIR4722 TIMM8A GADD45B SNRPF SNORD46 FBN1 TRMT61A MIS18A MIR4469 PKIG ANXA6 FLJ37201 RIN1 UTP20 PHRF1 FKBP1A-SDCBP2 SNORD45A MYBBP1A SPAG7
RAG2 ADGRG4 INCENP BLTP3B RAB11FIP5 KIF20A LOC341056 SNORD25 DLX1 BACE1 CCDC142 NUDT6 ABI3BP DMAP1 CDKL5 RBMS1 CENPE STT3A SNORD32A KCTD21 HNRNPA3P1 ATG4C SNORD97 FER COL5A1
MYSM1 SUFU CNTNAP1 SEC23A FMR1-AS1 DCTD CEP55 FTX EMC6 DBIL5P PIP5K1C MIR2277 HAUS8 ZZEF1 PLAC8L1 ZCCHC4 LOC100506282 MIR636 PLCB4 ZW10 PAFAH1B1 RPL23AP64 CFL2 ADAT3 PRDM10-DT
LOC100288162 NDUFC2 SNORA40 SNORD50A MARCHF5 SLC9A5 MEX3D APAF1 FAM50A HSP90B3P GBF1 MSN SNX21 CENATAC PPP4R4 TXNRD2 SIM2 POTEI NRSN2 SAFB2 RPL23AP7 HSF2BP ZMYM6 PSMC1 TRIM34
FAM86B3P MIR1304 MIR4321 BZW1 LOC100506124 CD274 SNORD58B ZNF610 LYSMD3 LOC644936 GNPDA2 AKIP1 WDR81 ITSN1 BBS5 BTBD7 SMTN PIGG BNIP3 RAB13 BOD1L1 SNORD88B EPG5 CIART ALG13
PXN-AS1 KDM4D TRPM2 FBXW8 ATL3 ACIN1 ZNF697 EOLA2 TNPO2 SPARC SNORD110 RABEP1 CCNB1 MAPK7 GDPD5 ZZZ3 ARL13A ATRX PPP2R2D ABR TGFBI KCNN3 ZNF93 UROD ZNF594
UPRT NCAPG PRMT6 RASSF8 STX16 PFDN1 SNORD119 LGALS1 GRIK1 HNRNPH1 DIABLO AMMECR1 SNORD14E LOC389247 ZNF22-AS1 HPX GADD45A KIAA0753 MIR1306 SNORD12B OSCAR TECTA ZNF573 MICA SRR
THBS1 MIR1178 MNAT1 NLGN2 ANKRD42 MEX3B TMEM45A CBL CNOT9 ZGLP1 NDUFC2-KCTD14 RSRC2 SPDL1 MINAR1 PARPBP MORF4L2 DGKQ SLC4A7 DNAJC18 TRMT2B LOC284009 TMEM132A TMED1 KIAA0586 PCOLCE-AS1
PURB FAM168A MIR4442 PCNT ZNF514 ZBTB17 LOX MBD3 SNAPC2 MIR632 KCNK7 VEZT CAPZA1 CCDC93 SH3PXD2B RNF31 LOC401127 NEDD4 SHPK ZNF132 PTPN14 CNN3 FRYL ZSWIM9 SARS1
POLM BABAM1 NONO ACTR1A MIR647 DENND2B RFC5 SLC5A4 SOCS3 SNORD24 TTC4 PLXDC1 SNORD29 LINC01547 ZNF346 TMEM234 KIF2C NRP2 TSR1 SNORD33 CIT MAGI3 MPP3 LOC100133039 SRSF4
SLAIN2 ZNF202 NAV1 REXO2 EIF3G PCDHB14 AMPD1 RAP1GDS1 MYDGF PLEKHG4B LOC344967 RPA1 RPP30 GTSE1 SBNO2 SNORA69 BUB3 ELP5 PCOLCE SLC25A24 PER3 CENPB ZNF546 JRK NUP210L
SNORD83A RILPL2 DDIAS TPM1 SP140L LOXL2 PPP1R15A CEP128 SNORD14D SNORD45B SNORA55 PCDHB10 ANXA5 SNORD26 CIRBP-AS1 CEP170 CACNA1A CCSER2 NIN FRS2 SNORA18 PDZD11 SNORD99 NR2C1 LOC100507156
SAT2 CEP290 GNRHR HIPK1 LOC100506499 TBCEL UBOX5 ZNF23 CORIN YKT6 SNORD27 CMA1 PTBP2 MAGOH RAP1A PLA2G4C UQCC1 RNF26 CPNE1 NPHP3-AS1 SLC35D1 VPS53 SCRN1 MROH7-TTC4 CACNA1C
MIR1909 WSB2 DCDC2B IL11 HSPA13 MIR1227 RAB41 UBTD1 PTPN1 LRP12 SCN8A STX1B AASDHPPT PANK2 DDX51 CPS1 RANGAP1 RPL26L1 TRIR SUMO1P3 ULBP1 TTF2 INCA1 SNORD104 PRPSAP1
RTL8B CCS PCNX4 FLJ13224 SZT2 RPS6KA4 KATNBL1P6 SLX9 LOC100506551 ANKRD36 SNRPB LRIG1 LCT METAP2 RARS1 MBD5 SHOX2 SNORD65 RBM12 CREB3L1 SNORD31 SMURF2 LAMTOR5 MAMSTR TEN1
MGAT2 NFATC4 NBPF10 PSMD6 RTCA SF3A2 CACNA1G MYO1B GEM MIR761 CTBP1-AS SETD4 METTL16 TCEAL1 RNASEH1 FBXO24 SPATA31H1 ZNHIT6 EP400P1 WDR36 SNORA71B DDR2 GSDMA SLC9B1 CLCC1
PPP2R5E SPATC1L CHAD MYOF CYP20A1 PNPLA7 SERPINB8 TMED7-TICAM2 PLS3 MSH3 ROBO3 LOC124685 PPRC1 EIF2B1 CASS4 LOC100506486 DLGAP4 DIS3L2 SNORD88C SNORA52 RGS10 GZF1 GDI1 RTEL1 SNORA56
SMARCA5-AS1 TCEAL3 NFYA CUEDC2 ZNF420 PRH1-PRR4 RAB21 GINS4 KALRN PEAK1 SNORD75 LINC01521 MOCS2 ENTPD4 SNORD50B HNRNPA1 STK36 FAM114A1 FERMT2 C3orf18 GINS1 ATN1 RFTN2 ZFC3H1 CSPG4
SNORA73A HDAC1 GSTO1 CHAF1A ARMCX3 LOC100129046 RPEL1 SNORA71A SNORD38A ERI1 LOC642846 SLC30A7 ANO8 FAM156A ADM ZBED3 RUFY2

Low expression (620):
APEH, CYB5R1, GPI, MYL12A, IRAK1BP1, NSUN5, UNC93B1, HEBP2, IQSEC1, ZNF641, MYLIP, RHBDF2, IDNK, RAB4A, CYSTM1, ZDHHC12, TPD52, PIP4K2C, MKNK1, PRICKLE3, MKNK1-AS1, TM2D3, AFTPH, SYNGR2, UBXN2B,
THEM4, CSRP1, PRKCD, CEBPZOS, SLC25A15, TUFT1, ASB7, MIR621, FLOT2, ZBTB7B, LOC100507002, RNF32, TEC, ACCS, HPS1, JUND, PTCHD3P1, ENO4, GPLD1, MCRIP2, RNF32-DT, SLC25A20, FAHD2B, PPIE, CMTM8,
LRIF1, RIOX1, ZC2HC1C, JTB, SNX10, BTG2, RAB11FIP1, BMP8B, TDRD7, MAP3K1, ATP13A2, TESMIN, APOC1, METTL25B, CES3, RIN3, C2orf68, GSAP, MIEN1, GJD3, RGS14, LOC389906, AGTRAP, ABLIM1, PHKA1,
PRXL2A, ULK2, RCCD1, PHF11, XKR8, MEF2A, ZSCAN16, TOB1-AS1, ZDHHC21, TPTE2P5, SLC29A3, ADIPOR1, MRPL41, BBLN, CLMN, TMEM102, EHBP1L1, GDE1, CORO2A, ANAPC16, KLHL12, RAD50, RAB11A, TOB1, MISO1,
HEATR4, PHF10, SLC67A1, RAB36, ATF3, TIRAP, GLIPR1L1, KCNK6, PLAAT3, PSAP, TXK, RNF135, CREG1, LINS1, RAB6B, YY1AP1, RAP1GAP, LINC01134, NMB, STAT6, LRRK1, STXBP2, EML2-AS1, RNPEP, KCNMB3,
TSPAN18, CTSC, ALDH5A1, ATL2, ZNRF2, LRRC37A6P, PYGO2, MCF2L2, CSGALNACT1, MKRN1, ECI1, AQP1, EIF4EBP2, TMC8, TMBIM6, MRS2, GMPR, COX14, RUSC1-AS1, CXADR, RPS6KA1, ABHD14B, H2AC6, CDK18, EHHADH-AS1,
H2BC21, PPP1R15B, MMP11, ITPR3, CASP10, MAPK15, ZNF695, FAM8A1, P2RX4, PAQR7, SORL1, ZC3HAV1, CSGALNACT2, KRTCAP2, YTHDC2, LOC730098, NPEPPS, MED14, HSBP1L1, TMC6, DNAH14, GOLGA2P5, DHRS11, PCBP1, KLHL9,
FUCA1, PADI2, HERPUD2, LYN, SDHC, RNF13, IRF2BPL, RIMS3, TAF5L, LRATD2, CD9, MOGS, POU2F1, TES, BLOC1S1-RDH5, LPIN2, SMPDL3B, COL9A2, MTAP, PEX11G, H2BC20P, FGD3, BEGAIN, BCAN, FUT1,
C1orf56, H2BC5, UBR2, MANSC1, CTC1, ILRUN, SPATA6L, SLC48A1, SERINC2, HMCES, SLC39A4, UBE2Q1, ATMIN, TIGD4, TYW2, LOC728613, NR4A2, COG2, LAMA5, KAZN, ZNF296, SPATA32, SEL1L3, PYCR2, ISG20L2,
PIK3CB, TSPAN15, TCIRG1, CATSPERG, H2BC12, PRMT2IP, MYL12B, LOC100507656, GEMIN8P4, AIF1L, MAP3K21, FAS, IARS2, FAM20B, PTGS1, AFAP1L2, CPT1A, LOC729088, RAB38, ARAP2, BRAF, QNG1, C6orf136, SRCIN1, CHCHD10,
TRAPPC6A, VAMP8, GALNT12, ATPAF1, MTHFS, TNFRSF11A, PIK3C2B, BLOC1S1, ARHGAP27, DUSP2, RDH10, EHHADH, ARL8A, TMCC1, CEBPG, TMEM248, COX6B1, SPG21, FGD4, PKIB, DYNC2LI1, RMND5A, SERPINB1, ATP5MF, PIR,
DGUOK, AOPEP, RPS10P7, GRAMD4, SLC25A39, HINT3, NAALAD2, SPECC1, GLUD1, PCDH1, RAB11FIP4, HSDL2, PSMB4, KCNH2, NENF, TSPAN33, RPRD2, H2BC6, LBX2-AS1, PGAP6, GFOD3P, NAXE, PIR-FIGF, PKP2, MGST2,
SPG11, EMILIN3, C22orf15, HNRNPF, FCHSD1, TADA3, ATP5MF-PTCD1, ENSA, ANKEF1, NDUFS2, MINDY4, KLHL24, APTX, BSCL2, PARD6B, ELOVL7, FBXO9, HDDC3, SELENOS, DAPK1, IMMT, OARD1, GABARAPL2, COPG2, ADIRF-AS1,
MDH2, SLC35A1, BAZ2A, ABITRAM, INMT-MINDY4, ALG3, CCDC120, OLFML2A, PODXL2, FEZ1, CFAP263, ST20-MTHFS, NSD1, RHBDL2, LDLR, RNF207, LRPPRC, SPTBN2, GSR, PCBD1, ZNF687, H2BC11, TM7SF3, MRPL33, MTHFR,
SACK1H, PDCD6, CHDH, LARGE2, STAMBP, PRSS54, TLCD4, ERCC6, ACER2, CHORDC1, APRT, TNFSF12-TNFSF13, MFSD6, COMMD2, PLEKHG1, AKR7A2, SEMA3F, OSBPL8, FAM24B-CUZD1, SNAI1, RETREG3, H1-2, SIAH2, DNM1P35, RTN4R,
ALDH3A2, CORO6, LTAP1, KIAA0319, MLYCD, TRAK1, MSL3B, ERMP1, PPP1R11, GYG1, PRICKLE1, TMEM140, MGST1, KLHL31, RAB10, ATP6V1A, LRRC20, ZBTB34, TPD52L1, C1orf198, CTSH, HDHD3, H2BC4, ADGRG6, GTF3C2,
ALDH7A1, COL9A3, POR, TMT1A, DENND11, UBN2, FOXO6, WNK2, LOC100289098, RMDN2, AIFM2, PLEKHM1, CTSZ, ATRAID, IST1, RUNDC3A, ARFGEF3, ZNF620, NPR2, BCL2L11, MUC1, LINC01003, SHROOM3, SYT12, GMCL1,
RABIF, PERP, TMEM60, UBAC1, CBLL1, PNPT1, TXNDC11, PPHLN1, ARRDC1, ZFP36, CTSL, TNFSF10, MIF4GD, TRIM59, DMC1, CIAO2B, LOC100506071, LYPLA2, EPS8L2, NHS, HLA-DMA, KIAA0040, NCOA7, HADHA, SIDT1,
SPINT2, BLTP3A, SKIC8, FLVCR1-DT, PLCB2, TMEM62, ZNF672, HSPA1B, TIGD3, ARIH1, CST3, PICK1, GPR179, SLC44A1, HADHB, MMRN2, PTK2B, SCAMP2, GSTM4, MIR600, SIRT5, TXLNG, SSC4D, AP2B1, KIF13B,
LOC100505942, SSH3, ESCO1, C6orf120, AGAP11, SNORD118, GALM, SLC67A1-AS, PIGC, CCDC59, FRRS1, ZDHHC4, HECA, TOMM6, INAVA, NDFIP2, RRAGD, LGALS9, ESYT2, ACTRT3, PIM2, IRF5, PSMD4, EXOC8, VIPR1,
FGFR4, MAP7, TMTC4, NUP160, MPG, PIK3R4, SDHAF3, MAN1C1, STAT5A, STX6, ISCU, PPM1B, NECTIN1, OASL, COQ9, ACSBG1, CBX7, FOS, TMEM14A, ASS1, JUP, GPR160, RFFL, REPS2, RAPGEF1,
CDC42BPG, SEPSECS-DT, KLHL26, NOXA1, ATP6V1E1, NBEAL2, GRTP1, ARHGEF16, BICDL1, FDPS, COA6, TKFC, LBX2, SDHAP3, SYNGR1, EIF4E3, CDC42EP1, LSM4, SYBU, GATAD2B, ADCY7, CAMK1D, FRK, NDUFB5, BTBD8,
PCBP2, ELAPOR2, PPP1CB, THADA, LYSMD4, STON2, TARS2, TP53I11, KLHL13, DNAAF4-CCPG1, HSD17B7, ACAA2, TMEM135, ABLIM2, LMTK2, RHPN1-AS1, ATP5IF1, TOB2P1, LOC399815, ZNF768, SULT1A1, NDUFA5, BOLA1, ZDHHC23, ME1,
DOCK6, MDH1, SLC66A3, CFD, RTKN2, IL10RB, CIAO2A, DUS1L, GCLC, SUPV3L1, HES6, CDC42BPA, NFATC3, POLR2H, TPK1, BBC3, GK5, HPS3, SLC22A23, RHOV, CDH23, MYO5B, MBD4, CYBA, SPRYD4,
COPZ1, F11R, VPS8, CD46, RHPN1, RUNDC1, MBP, EML2, TMEM41A, HAS3, HYKK, TIMCC, RAB3D, PPP3R1, NT5C, STRBP, DENND4C, C1orf226, CDC26, LAMTOR2

Gene set: G61
cell line derived from brain (Klijn et al., Nat. Biotechnol., 2015)
